microRNA set: GMEB2
Species: Homo sapiens
Database: miEAA, miRTarBase mature

microRNAs (36):
- hsa-miR-101-3p
- hsa-miR-1237-5p
- hsa-miR-1250-5p
- hsa-miR-1286
- hsa-miR-19b-3p
- hsa-miR-214-3p
- hsa-miR-2355-5p
- hsa-miR-3180
- hsa-miR-3180-3p
- hsa-miR-3196
- hsa-miR-328-3p
- hsa-miR-3529-3p
- hsa-miR-3619-5p
- hsa-miR-3661
- hsa-miR-378a-3p
- hsa-miR-4254
- hsa-miR-4286
- hsa-miR-4488
- hsa-miR-4530
- hsa-miR-4697-5p
- hsa-miR-4746-3p
- hsa-miR-492
- hsa-miR-549a-3p
- hsa-miR-6165
- hsa-miR-619-3p
- hsa-miR-628-5p
- hsa-miR-631
- hsa-miR-6734-3p
- hsa-miR-6816-5p
- hsa-miR-6858-3p
- hsa-miR-6894-5p
- hsa-miR-7154-3p
- hsa-miR-761
- hsa-miR-765
- hsa-miR-766-5p
- hsa-miR-877-3p
